Disease: ATAXIA, SPASTIC, CHILDHOOD-ONSET, AUTOSOMAL RECESSIVE, WITH OPTIC ATROPHY AND MENTAL RETARDATION
Species: Rattus norvegicus
Database: Rat Genome Database disease ontology annotations
Description: This progressive neurodegenerative disorder is characterized by early childhood onset of spastic ataxia with mental retardation, cerebellar signs, and variable optic atrophy.
Identifier: DOID:9009163
Parent terms: is a spastic ataxia; is a intellectual disability; is a optic atrophy
Evidence codes: ISO sequence orthology

Genes annotated directly (1):
- Sacs (sacsin molecular chaperone): ISO from ClinVar PMID:15156359
